# ADM

Organism: Homo sapiens
Source: miEAA, NPInter mature

microRNAs (78):
- hsa-miR-195-3p
- hsa-miR-526b-3p
- hsa-miR-921
- hsa-miR-3188
- hsa-miR-183-3p
- hsa-miR-7-1-3p
- hsa-miR-409-3p
- hsa-miR-935
- hsa-miR-1200
- hsa-miR-498-5p
- hsa-miR-3145-3p
- hsa-miR-637
- hsa-miR-92a-2-5p
- hsa-miR-4316
- hsa-miR-4465
- hsa-miR-130b-3p
- hsa-miR-4329
- hsa-miR-495-3p
- hsa-miR-548p
- hsa-miR-3186-3p
- hsa-miR-380-3p
- hsa-miR-4326
- hsa-miR-32-3p
- hsa-miR-25-3p
- hsa-miR-2277-3p
- hsa-miR-4325
- hsa-miR-196a-3p
- hsa-miR-505-3p
- hsa-miR-1297
- hsa-miR-489-3p
- hsa-miR-19a-3p
- hsa-miR-379-3p
- hsa-miR-660-5p
- hsa-miR-603
- hsa-miR-1248
- hsa-miR-367-3p
- hsa-miR-297
- hsa-miR-363-3p
- hsa-miR-377-3p
- hsa-miR-520d-3p
- hsa-miR-3121-3p
- hsa-miR-524-3p
- hsa-miR-127-3p
- hsa-miR-1238-3p
- hsa-miR-3149
- hsa-miR-130a-3p
- hsa-miR-3153
- hsa-miR-514b-3p
- hsa-miR-1283
- hsa-miR-7-2-3p
- hsa-miR-425-3p
- hsa-miR-26a-2-3p
- hsa-miR-16-2-3p
- hsa-miR-2052
- hsa-miR-19b-1-5p
- hsa-miR-411-3p
- hsa-miR-92a-1-5p
- hsa-miR-3065-3p
- hsa-miR-26b-3p
- hsa-miR-125b-5p
- hsa-miR-542-3p
- hsa-miR-875-3p
- hsa-miR-514a-3p
- hsa-miR-600
- hsa-miR-517-5p
- hsa-miR-19b-2-5p
- hsa-miR-548c-3p
- hsa-miR-1279
- hsa-miR-92b-3p
- hsa-miR-877-3p
- hsa-miR-302a-3p
- hsa-miR-3120-3p
- hsa-miR-493-3p
- hsa-miR-802
- hsa-miR-573
- hsa-miR-633
- hsa-miR-196b-3p
- hsa-miR-539-5p
